Organism: Rattus norvegicus
Source: miEAA, miRWalk GO mature

microRNAs (1):
rno-miR-494-3p

microRNA set: GO0008589 regulation of smoothened signaling pathway
